# heterochromatin

Organism: Candida dubliniensis CD36
Source: Gene Ontology annotations
Aspect: cellular component
Evidence codes: IEA electronic annotation

A compact and highly condensed form of chromatin that is refractory to transcription.

Genes annotated directly: located in, IEA (8):
- HHT21 (Hht21p)
- CD36_06330 (putative WD-repeat protein)
- CD36_29220 (uncharacterized protein)
- HHT2 (histone)
- CD36_44890 (uncharacterized protein)
- BRN1 (condensin subunit)
- CAS1 (ATP-dependent DNA helicase)
- CD36_34150 (E2 SUMO-conjugating protein)

Further genes annotated to more specific terms (19):
- APC1 (anaphase promoting complex subunit 1)
- CD36_01460 (DNA-directed RNA polymerase II subunit RPB2)
- CD36_05420 (uncharacterized protein)
- CD36_45000 (anaphase promoting complex subunit)
- CD36_46680 (cohesin-loading factor complex subunit)
- ESA1 (NuA4 histone acetyltransferase complex catalytic subunit)
- ESC4 (Esc4p)
- HDA1 (histone deacetylase)
- HST1 (histone deacetylase)
- HST2 (histone deacetylase)
- HST3 (NAD-dependent histone deacetylase)
- HTA1 (Hta1p)
- MCD1 (kleisin alpha)
- PDS5 (Pds5p)
- PIF1 (DNA helicase)
- PST3 (flavodoxin-like fold family protein)
- RRP6 (exosome component 3'-5' exonuclease)
- SIN3 (transcriptional regulator)
- SPT6 (chromatin-remodeling histone chaperone)

Identifier: GO:0000792
Synonyms: transcriptionally inactive chromatin; transcriptionally silent chromatin
Parent terms: is a chromatin
Child terms with annotated genes: pericentric heterochromatin (17); mating-type region heterochromatin (10); rDNA heterochromatin (9); heterochromatin island (4)
